Pythium aphanidermatum: curated Gene Ontology annotations
Source: UniProt-GOA
Evidence codes: IDA direct assay

killing of cells of another organism (biological process, GO:0031640)
- SD21-1 (25 kDa protein elicitor): involved in, IDA PMID:17194768
